# Charcot-Marie-Tooth disease X-linked dominant 1

Organism: Homo sapiens
Source: GenCC gene-disease validity submissions

Genes (1):
- GJB1 (gap junction protein beta 1): definitive (x-linked, ClinGen) PMID:8613761 PMID:8737658; strong (x-linked, Labcorp Genetics (formerly Invitae)) PMID:3476859 PMID:8266101; supportive (x-linked, Orphanet) PMID:20301548; strong (x-linked, PanelApp Australia) PMID:8266101 PMID:17100997; 1 more

Identifier: MONDO:0010549
